# regulation of granulosa cell apoptotic process

Organism: Homo sapiens
Source: Gene Ontology annotations
Aspect: biological process
Evidence codes: IMP mutant phenotype

Any process that modulates the frequency, rate or extent of granulosa cell apoptotic process.

Genes annotated directly (1):
- BOK (BCL2 family apoptosis regulator BOK): involved in, IMP PMID:20673843

Identifier: GO:1904708
Synonyms: regulation of granulosa cell of ovary apoptotic process
Parent terms: is a regulation of epithelial cell apoptotic process
Regulates: regulates granulosa cell apoptotic process
